TGW
Homo sapiens, Harmonizome dataset COSMIC Cell Line Gene CNV Profiles

Set type: cell line
Association: gene-cell line associations by copy number variation of gene across cell lines
Measurement: copy number variation by microarray

High copy number (4):
MYCN MYCNOS CYRIA SNORA40

Low copy number (13):
- MIRLET7A3 (microRNA let-7a-3)
- MIR4763 (microRNA 4763)
- MIRLET7BHG (MIRLET7B and MIRLET7A3 host gene)
- MIRLET7B (microRNA let-7b)
- MIR3619 (microRNA 3619)
- PPARA (peroxisome proliferator activated receptor alpha)
- CDPF1 (cysteine rich DPF motif domain containing 1)
- PKDREJ (polycystin family receptor for egg jelly)
- TTC38 (tetratricopeptide repeat domain 38)
- LSAMP (limbic system associated membrane protein)
- PSG4 (pregnancy specific beta-1-glycoprotein 4)
- HCG4B (HLA complex group 4B)
- LOC284344 (uncharacterized LOC284344)
